Organism: Homo sapiens
Source: Harmonizome dataset GeneSigDB Published Gene Signatures
Set type: PubMedID
Association: gene-PubMedID associations by PubMedID of publication reporting gene signature
Measurement: association by data aggregation

Genes (19):
- ACTB (actin beta)
- ACTG1 (actin gamma 1)
- ANXA2 (annexin A2)
- ARAF (A-Raf proto-oncogene, serine/threonine kinase)
- B2M (beta-2-microglobulin)
- CHI3L1 (chitinase 3 like 1)
- CLU (clusterin)
- EEF1A1 (eukaryotic translation elongation factor 1 alpha 1)
- ENO1 (enolase 1)
- FTH1 (ferritin heavy chain 1)
- FTL (ferritin light chain)
- IFITM1 (interferon induced transmembrane protein 1)
- IFITM3 (interferon induced transmembrane protein 3)
- LGALS1 (galectin 1)
- MYL6 (myosin light chain 6)
- RACK1 (receptor for activated C kinase 1)
- TMSB10 (thymosin beta 10)
- UBC (ubiquitin C)
- VIM (vimentin)

Gene set: 16310191-Table2
Study: PMID:16310191
Link: http://genesigdb.org/genesigdb/signaturedetail.jsp?signatureId=16310191-Table2
